Compounds and their targets, DGIdb
Organism: Homo sapiens
Each line gives the genes, then the name.

CCR5 (agonist; GuideToPharmacology); CCR1 (agonist; GuideToPharmacology); CCR3 (agonist; GuideToPharmacology) -> [125I]CCL5 (HUMAN)
CCR5 (agonist; GuideToPharmacology); CCR1 (inhibitor; GuideToPharmacology) -> CCL4
CCR5 (agonist; GuideToPharmacology); CCR2 (agonist; GuideToPharmacology); CCR3 (agonist; GuideToPharmacology) -> CCL2
CCR5 (antibody, inhibitor; ChEMBL, GuideToPharmacology, TTD, TdgClinicalTrial) -> LERONLIMAB
CCR5 (inhibitor; ChEMBL) -> HGS-1025
CCR5 (inhibitor; ChEMBL) -> VICRIVIROC MALEATE
CCR5 (inhibitor; ChEMBL) -> CCR5MAB004
CCR5 (inhibitor; ChEMBL); AR (DTC) -> APLAVIROC HYDROCHLORIDE
CCR5 (inhibitor; ChEMBL, GuideToPharmacology) -> AZD5672
CCR5 (inhibitor; ChEMBL, GuideToPharmacology, TTD); CCR2 (inhibitor; ChEMBL, TTD) -> CENICRIVIROC
CCR5 (inhibitor; ChEMBL, TTD) -> INCB-9471
CCR5 (inhibitor; ChEMBL, TTD) -> PF-232798
CCR5 (inhibitor; ChEMBL, TTD); CCR2 (inhibitor; ChEMBL, TTD) -> BMS-813160
CCR5 (inhibitor; DTC, GuideToPharmacology, TTD) -> TAK-220
CCR5 (inhibitor; GuideToPharmacology) -> [3H]ANCRIVIROC
CCR5 (inhibitor; GuideToPharmacology) -> [3H]MARAVIROC
CCR5 (inhibitor; GuideToPharmacology) -> CCR5 ANTAGONIST 34
CCR5 (inhibitor; GuideToPharmacology) -> APLAVIROC
CCR5 (inhibitor; GuideToPharmacology); CCR2 (inhibitor; GuideToPharmacology) -> BMS-753426
CCR5 (inhibitor; GuideToPharmacology, TTD) -> E913
CCR5 (inhibitor; GuideToPharmacology, TTD, TdgClinicalTrial) -> VICRIVIROC
CCR5 (modulator; GuideToPharmacology); CCR2 (modulator; GuideToPharmacology) -> COMPOUND 39 [PMID: 31742400]
CCR6 (agonist; GuideToPharmacology) -> BETA-DEFENSIN 4A
CCR6 (agonist; GuideToPharmacology) -> CCL20-SEAP(HIS)6
CCR6 (agonist; GuideToPharmacology) -> [125I]CCL20 (HUMAN)
CCR6 (agonist; GuideToPharmacology); CXCR3 (agonist; GuideToPharmacology) -> CCL20
CCR6 (inhibitor; GuideToPharmacology) -> PF-07054894
CCR7 (agonist; GuideToPharmacology) -> [125I]CCL19 (HUMAN)
CCR7 (agonist; GuideToPharmacology) -> [125I]CCL21 (HUMAN)
CCR7 (agonist; GuideToPharmacology) -> CCL21B
CCR7 (agonist; GuideToPharmacology); ACKR4 (agonist; GuideToPharmacology) -> CCL21
CCR8 (agonist; GuideToPharmacology) -> ZK 756326
CCR8 (agonist; GuideToPharmacology) -> VMIP-I
CCR8 (agonist; GuideToPharmacology) -> CCL1
CCR8 (agonist; GuideToPharmacology) -> [125I]CCL1 (HUMAN)
CCR8 (inhibitor; GuideToPharmacology) -> VMCC-I
CCR9 (TTD) -> MLN-3126
CCR9 (TTD) -> CCX-025
CCR9 (TTD) -> CCX507
CCR9 (TdgClinicalTrial) -> CCX025
